Organism: Homo sapiens
Source: Enrichr library Rummagene signatures
Set type: gene sets mined from supplementary tables of open-access papers
Resource: https://rummagene.com/

Labelled down (215):
ACOXL, ACTR3, ADAR, ADPRM, AGO1, ALMS1, AMMECR1L, ANKRD52, ARL10, ATF7IP2, ATG12, BMP2, BNC2, BNIP5, CARF, CARM1, CAVIN1, CCDC117, CCDC70, CCR7, CCT3, CELF5, CERS3, CFAP107, CFAP52,
CHD7, CNTN5, COL24A1, CSNK1G2, DACT2, DBF4, DCBLD2, DDX49, DHX36, DMXL2, DSCAM, DYNC1LI2, E2F2, EFCAB5, EFNA5, EIF2B5, ELAC1, ELK4, EMB, EML6, ESYT3, FAM219B, FAM8A1, FANCA, FBXO40,
FLNA, FMNL3, FNTA, FOXG1, FOXN3, FSIP1, GAB3, GABRA3, GFPT2, GLIS3, GNA13, GOLPH3L, GOLT1A, GPN1, GPR156, GPT2, HERC2, HLA-DQA1, HLA-DQA2, HLTF, HMBOX1, HNRNPA1, HNRNPA1L2, HNRNPA1L3, HNRNPLL,
HOOK3, HSPA12A, ICE2, IGF1R, IL6ST, INO80C, INPP5F, INTS4, IRAK3, ITPRIPL2, JADE3, JPT1, KBTBD7, KCNJ10, KDSR, KHDC3L, KIAA1958, KIF26B, KIF3C, KPNA6, LCA5L, LRRCC1, LY6K, LYSMD4, MAGI1,
MNAT1, MRTFB, MSH3, MSI2, MTFR2, MUCL3, MYO18B, NAE1, NAPG, NCBP2, NCBP2L, NDST4, NEK4, NEUROD1, NEUROD4, NHSL3, NKX3-1, NMNAT2, NRG4, NT5E, NUDT9, NUP58, OSBPL5, OTUB2, PAH,
PALS2, PAPOLG, PAX8, PDIA4, PEF1, PHC3, PI4K2A, PIGS, PIM2, PIN4, PITPNA, PLA2G12A, PLAGL2, PLCXD2, PPP1R12B, PRELID2, PRPSAP2, PRR23A, PRR23B, PRR23C, PRR29, PSMA5, PTK2, PTPN11, RAB10,
RAB6A, RAB6C, RAB6D, RAN, RBM14, RBM14-RBM4, RBMS1, RBX1, RFXAP, RP1L1, RPN2, RRP1B, RYBP, SEPSECS, SETD5, SFSWAP, SHPRH, SKP1, SKP2, SLC25A26, SLC2A1, SLC4A5, SLC5A10, SMIM5, SNX25,
SPEM2, SRSF3, SRSF7, SSH2, SSPN, STAM2, TBC1D24, TBX3, TLK1, TMCO1, TMED7, TMED7-TICAM2, TMEM106A, TMEM86A, TOB2, TOGARAM1, TRAF3, TRIAP1, TRPC3, TRPM1, UCK2, USP47, USP6NL, VANGL1, VAT1L,
VIRMA, VPS35, WDFY3, WDR19, WDR31, WDR75, WSB2, ZDHHC2, ZFAT, ZFP28, ZFPM2, ZNF182, ZNF507, ZNF511, ZNF670

Gene list: PMC8773395-13577 2022 672 MOESM4 ESM.xlsx-PREDICTED TARGETS BY MIRNA-Differential microRNAs Expression Profile In Blood Of Children With Down Syndrome Suggests A Role In Immunological Dysfunction
Study: PMC8773395
